Organism: Homo sapiens
Source: miEAA, GO Annotations indirect mature

microRNAs (82):
- hsa-let-7a-3p
- hsa-let-7b-3p
- hsa-let-7f-1-3p
- hsa-let-7f-2-3p
- hsa-miR-1185-1-3p
- hsa-miR-1185-2-3p
- hsa-miR-1246
- hsa-miR-1277-5p
- hsa-miR-129-1-3p
- hsa-miR-1297
- hsa-miR-155-5p
- hsa-miR-15a-5p
- hsa-miR-15b-5p
- hsa-miR-16-5p
- hsa-miR-182-5p
- hsa-miR-183-5p
- hsa-miR-185-5p
- hsa-miR-190a-3p
- hsa-miR-1910-5p
- hsa-miR-195-5p
- hsa-miR-199a-5p
- hsa-miR-203a-3p
- hsa-miR-218-5p
- hsa-miR-224-5p
- hsa-miR-26a-1-3p
- hsa-miR-26a-5p
- hsa-miR-26b-5p
- hsa-miR-27a-3p
- hsa-miR-29a-3p
- hsa-miR-29a-5p
- hsa-miR-29b-3p
- hsa-miR-3065-3p
- hsa-miR-33a-3p
- hsa-miR-346
- hsa-miR-3606-3p
- hsa-miR-369-3p
- hsa-miR-374a-5p
- hsa-miR-374b-5p
- hsa-miR-377-3p
- hsa-miR-383-3p
- hsa-miR-409-3p
- hsa-miR-409-5p
- hsa-miR-410-3p
- hsa-miR-425-5p
- hsa-miR-4306
- hsa-miR-4428
- hsa-miR-4444
- hsa-miR-4465
- hsa-miR-4643
- hsa-miR-4644
- hsa-miR-4789-5p
- hsa-miR-501-5p
- hsa-miR-5011-5p
- hsa-miR-513a-3p
- hsa-miR-513c-3p
- hsa-miR-548c-3p
- hsa-miR-548u
- hsa-miR-5683
- hsa-miR-5692b
- hsa-miR-5692c
- hsa-miR-5697
- hsa-miR-571
- hsa-miR-6077
- hsa-miR-6079
- hsa-miR-6083
- hsa-miR-616-5p
- hsa-miR-6787-3p
- hsa-miR-7-5p
- hsa-miR-7161-5p
- hsa-miR-744-5p
- hsa-miR-769-5p
- hsa-miR-8064
- hsa-miR-8087
- hsa-miR-8485
- hsa-miR-877-3p
- hsa-miR-9-5p
- hsa-miR-92a-3p
- hsa-miR-942-5p
- hsa-miR-96-5p
- hsa-miR-98-3p
- hsa-miR-99b-3p
- hsa-miR-99b-5p

microRNA set: superior temporal gyrus development (GO:0071109)
